# TOP2B

Organism: Homo sapiens
Source: miEAA, TransmiR Transcription factors precursor

microRNAs (3):
hsa-mir-10396a, hsa-mir-3648-2, hsa-mir-663a
